Gene set: hsa-miR-99a-5p
Species: Homo sapiens
Database: Harmonizome dataset MiRTarBase microRNA Targets
Link: http://mirtarbase.mbc.nctu.edu.tw/php/detail.php?mirtid=MIRT002306
Set type: microRNA
Association: target gene-microRNA associations from low-throughput or high-throughput microRNA targeting studies
Measurement: association by data aggregation

Genes (119):
COQ2, NFE2L1, RCN2, NFU1, ZNF367, DDX18, POGK, CCDC6, TYMS, ORMDL1, PALM2AKAP2, FGFR3, RPS15, DDX42, RNF187, MARK2, TTC38, JPH1, MCM8, PUM1, MEF2D, ADCY9, TOMM22, WHAMM, MYL2,
GOLGA3, EXTL3, RAD51C, AP2B1, UBB, APEX1, SNRNP200, LRIG3, N4BP2, SRSF10, HEMK2, TPPP3, EIF5A, DDX3X, RAVER2, SALL2, RPL36A, GDE1, NDUFA2, CUL2, TNRC6B, FOXRED2, ZNG1A, DOCK11, DHCR24,
VPS45, LMAN2, UQCR10, MAPK6, DDX46, NDE1, GXYLT1, DLD, MT-CO2, DDHD1, P2RY11, GTF2I, SGPP2, IGF1R, NPM3, UTP4, GLUD1, RASAL2, UBA2, RUNDC3B, SEC13, MON1B, GNAL, RPS6, CAPNS1,
RPL7L1, ATP1A1, MT-ND3, E4F1, PSMA2, ATP5F1E, CTC1, STEAP4, ITM2B, SERPINE1, TRIB1, SUDS3, SKI, ADO, SPIRE1, MED12, AGO1, PPM1A, ADGRG6, METTL23, TUBG1, DNAJA3, RPL37A, RPS26, ORC5,
TMEM209, FOSL2, ZBTB4, MRPS33, RB1, GTF2H1, SYNJ2BP, PLSCR1, CUL3, AGO2, BRD7, SRPK1, COL4A1, MTOR, CERS1, GTF2H2C, RARS1, HADHB, FAM171B
